Organism: Homo sapiens
Source: Harmonizome dataset Pathway Commons Protein-Protein Interactions
Set type: interacting protein
Association: protein-protein associations from low-throughput or high-throughput protein-protein interaction data
Measurement: association by data aggregation

Genes (35):
- CD14 (CD14 molecule)
- PIK3R1 (phosphoinositide-3-kinase regulatory subunit 1)
- CHUK (component of inhibitor of nuclear factor kappa B kinase complex)
- HMGB1 (high mobility group box 1)
- ATG16L1 (autophagy related 16 like 1)
- TIRAP (TIR domain containing adaptor protein)
- IRAK2 (interleukin 1 receptor associated kinase 2)
- TICAM2 (TIR domain containing adaptor molecule 2)
- TRIP6 (thyroid hormone receptor interactor 6)
- RAC1 (Rac family small GTPase 1)
- CLEC7A (C-type lectin domain containing 7A)
- TLR6 (toll like receptor 6)
- IKBKG (inhibitor of nuclear factor kappa B kinase regulatory subunit gamma)
- MYD88 (MYD88 innate immune signal transduction adaptor)
- IRAK1 (interleukin 1 receptor associated kinase 1)
- RIPK2 (receptor interacting serine/threonine kinase 2)
- TLR1 (toll like receptor 1)
- SIGIRR (single Ig and TIR domain containing)
- SOCS1 (suppressor of cytokine signaling 1)
- HRAS (HRas proto-oncogene, GTPase)
- LY96 (lymphocyte antigen 96)
- IRAK3 (interleukin 1 receptor associated kinase 3)
- IRAK4 (interleukin 1 receptor associated kinase 4)
- HSP90B1 (heat shock protein 90 beta family member 1)
- IKBKB (inhibitor of nuclear factor kappa B kinase subunit beta)
- EGFR (epidermal growth factor receptor)
- TOLLIP (toll interacting protein)
- IRF3 (interferon regulatory factor 3)
- CREBBP (CREB binding lysine acetyltransferase)
- SFTPA1 (surfactant protein A1)
- TICAM1 (TIR domain containing adaptor molecule 1)
- CXCR4 (C-X-C motif chemokine receptor 4)
- TLR10 (toll like receptor 10)
- MAPK8IP3 (mitogen-activated protein kinase 8 interacting protein 3)
- CLEC4M (C-type lectin domain family 4 member M)

Gene set: TLR2
toll-like receptor 2. The protein encoded by this gene is a member of the Toll-like receptor (TLR) family which plays a fundamental role in pathogen recognition and activation of innate immunity. TLRs are highly conserved from Drosophila to humans and share structural and functional similarities. They recognize pathogen-associated molecular patterns (PAMPs) that are expressed on infectious agents, and mediate the production of cytokines necessary for the development of effective immunity. The various TLRs exhibit different patterns of expression. This gene is expressed most abundantly in peripheral blood leukocytes, and mediates host response to Gram-positive bacteria and yeast via stimulation of NF-kappaB. [provided by RefSeq, Jul 2008] (NCBI Entrez Gene Database, 7097)
Link: http://www.ncbi.nlm.nih.gov/gene/7097
